Organism: Mus musculus
Source: Enrichr library Allen Brain Atlas
Set type: genes expressed above or below the brain average in a brain structure
Resource: http://www.brain-map.org/

Up-regulated or higher (301):
Abcc2, Acad8, Acads, Acot8, Acsl1, Adamts10, Adamtsl2, Agbl2, Agpat3, Aicda, Aif1, Alg2, Alx1, Angptl1, Ankrd28, Ankrd35, Ankrd55, Ano2, Antkmt, Apcs, Apeh, Arhgap28, Armc10, Armcx5, Artn,
Atp1b4, Atp5mf, Aurka, Avl9, Avpr1a, Awat1, B3gnt8, Baz2b, Btd, Btnl9, C10ORF11, C10ORF128, C12ORF65, C16ORF13, C1ql4, C2cd4c, C8ORF74, C9ORF85, Cabyr, Camsap3, Casp8ap2, Ccdc54, Ccdc61, Cd300lg, Cdkn2b,
Ckap2l, Clic5, Clybl, Cnga4, Cnmd, Ccr4, Cop1, Cradd, Cstb, Ctrl, Cxcr1, Cyth2, Dcaf4, Dnajb7, Dnajc3, Dnajc5b, Dnase1, Dnlz, Dsc2, Dytn, Edem1, Egf, Ehmt1, Elf4, Emd,
Emilin3, Enkur, Eps8l3, ERVFRD-1, Etnk2, Exog, Fads3, Fam135a, Fam170a, Fan1, Fgf15, Fggy, Fhit, Fig4, Folr2, Frrs1, Frs3, Ftsj3, Fut4, Gabra6, Gbx2, Gcnt3, Gfra3, Gfral, Ggct,
Ghdc, Gigyf2, Gja8, Gngt1, Gnpnat1, Gpr45, Gpr82, Gramd2b, Grem2, Gtf3a, Gtse1, Gsr, H1f8, Hcrtr1, Hcrtr2, Hlx, Hmgb4, Hmmr, Hoxa4, Hoxd10, Hpx, Ift54, Igf1, Iho1, Impg1,
Irak1bp1, Irak3, Irf7, Itga11, Jkamp, Kcng2, Kcnj8, Kiss1, Klhl15, Krtap15-1, Lad1, Lax1, Lgr5, Lmx1b, LOC101929469, Lrp2bp, Lrrc27, Lrrc8a, Lrriq4, Lsm14b, Ly86, Lysmd3, M6pr, Magt1, Mapk12,
Mast4, Mbtps2, Mcm6, Mdc1, Med8, Mepe, Micos10, Mki67, Mmp15, Mos, Mpp4, Msto1, Muc20, Myh7, Myl12b, Myom3, Nanog, Ncoa4, Ndufa2, Nedd1, Nfam1, Nhlrc2, Nlrc4, Nme5, Nr0b2,
Nsun6, Nt5c, Nup62, Oasl2, Ofd1, Olig3, Or10c1, Or10j5, Or13a1, Or2c1, Or2t6, Or4q3, Or51d1, Or52d1, Otos, Palb2, Paqr8, Parn, Parp12, Pask, Pcdhga2, Pcnx3, Pdcl3, Pdgfrl, Plekhm1,
Pon3, Pop7, Pot1a, Ppp1r14b, Ppp1r27, Prdm14, Prodh2, Prpsap1, Prr9, Psma8, Ptpn18, Pycr2, Pyy, Qprt, Rcbtb2, Rem1, Rfx6, Rgs2, Rida, Rnf115, Rnf151, Rufy4, Runx1, Serpina11, Sfn,
Sfrp4, Sgcd, Sgpp1, Sh2d7, Six5, Slc10a5, Slc22a13, Slc25a31, Slc2a4, Slc2a5, Slc38a5, Slc50a1, Slc6a18, Slc6a19, SLCO6A1, Smpdl3a, Sncg, Snrnp35, Snx22, Snx6, Spats1, Spon2, Stx19, Syde2, Syt3,
Taar6, TAS2R4, TAS2R41, TAS2R7, Tceal7, Tcfl5, Tex13b, Tfpi, Thtpa, Thumpd2, Tigd4, Timm10, Tmc1, Tmco1, Tmem17, Tmem41b, Tmem54, Tmprss7, Tnni3, Topbp1, Tph2, Traf3, Traf5, Trim55, Tshb,
Tshz2, Tssc4, TTC30A, Tut4, Ube2v2, Ubqln3, Umodl1, Upf3b, Upk1b, Vac14, Vapb, Vpreb3, Vwa5b1, Wdr45, Wnt2b, Xcl1, Xpnpep2, Zc3h12c, Zc3h6, Zcwpw1, Zfhx4, Zfp341, Zfp639, Zfx, ZNF438,
Znrd2

Down-regulated or lower (300):
Abhd13, Ablim3, Acot9, Agap2, Agbl5, Agpat1, Agrp, Agxt, Angel1, Ankrd26, Ankrd45, Ankrd7, Anpep, Araf, Arhgap45, Arhgdib, Arl13b, Armcx3, Asrgl1, B3gat2, B9d1, Banp, Barhl1, Bicdl2, C11ORF30,
C11ORF68, C12ORF73, C16ORF46, C16ORF96, C19ORF70, C1ORF111, C1qa, C1qc, C1rl, C7ORF31, C7ORF62, C8g, C9ORF78, Cabp5, Capg, Cbfa2t3, Ccdc60, Ccdc68, Ccdc73, Ccnb3, Ccnl2, Cd2, Cdc40, Cdhr5, Cdk5,
Cdkl3, Cdx1, Celf2, Celf3, Chit1, Chl1, Chrng, Chtf8, Cib4, Cidea, Cldn19, Clic3, Cog8, Cpt1b, Cspg4, Ctps2, Ctsz, Ctu1, Ctxn1, Cwc27, Cxcr3, Dab2, Dbf4, Dchs1, Dclk1,
Dclre1b, Ddx46, Dek, Dimt1, Dlgap5, Dlk2, Dmrt1, Dnaaf4, Dnhd1, Dock6, Dtx2, Dtx4, Ednrb, Eef2kmt, Eif4ebp1, Emilin1, Eng, Eya1, FAHD2B, Fam133b, Fam20a, Fam32a, Fam47c, Fancd2, Fbxl20,
Fbxl8, Fbxo30, Fgfbp1, Fmod, Fosb, Frmd8, Ftsj1, FUT10, Gapdhs, Gatd1, Gfra2, Galt, Gja4, Grap, H2aj, H2az2, Hdx, Hltf, Hp, Hrh4, Hs2st1, Htra3, Htra4, Hvcn1, Igfbp5,
Il17f, Il18, Il18r1, Il23a, Il31ra, Jph2, Kcne5, Kcnip3, Kcnk16, KIAA2022, Kif2b, Las1l, Leng8, Lgals3, LOC646862, Loxl1, Lrit1, Lrp10, Lrrc2, Lsm11, Lsm5, Ltbp4, Mad2l2, Maz, Med25,
Mef2d, Mettl25b, Mfng, Mgst1, Mindy2, Mis12, Mmp13, Morn4, Moxd1, Mpig6b, Mprip, Mrc1, Mrpl38, Mrpl53, Msc, Mtfr1, Narf, Nat14, Neurod2, Ninj2, Nme6, Nnat, Noto, Npepps, Nt5e,
OR13C8, Or1n2, Or56a4, Orc1, Palld, Paqr3, Pax1, Pcdh20, Pde7b, Pdxp, Pdzd4, Pelp1, Pgls, Piga, Pigs, Pirb, Pla2g2f, Pla2g3, Plat, Plau, Plec, Plxdc1, Polr2d, Polr3f, Pou1f1,
Prkcq, Prkg1, Prm3, Prom2, Psmc3ip, Ptk2, Qrfpr, Rab17, Rai2, Rangrf, Rapgefl1, Rbm12, Rbm8a, Rcn3, Rev1, Rfc2, Rfc5, Rfwd3, Rfx4, Rnf141, Rnf25, Rnft1, Rpl37, Rsl24d1, Rtbdn,
S100a8, Saxo6, Scn5a, Sdc3, Sec22a, Selenbp1, Sema3f, Serpine1, Sike1, Sirt7, Six2, Slc12a9, Slc23a1, Slc2a9, Slc39a4, Slc3a1, Slc4a1ap, Slc7a11, Smtnl1, St8sia2, Stx3, Sugp2, Susd5, Svbp, Sys1,
Syt14, Syt6, Tagap, Tcea1, Tcn2, Tecpr1, Tes, Tex101, Thbs1, Them5, Tia1, Timp3, Tm4sf1, Tmem150a, Tmem86a, Tmie, Tnfrsf1a, TPD52L3, Tpk1, Trappc9, Tril, Trim17, Trim60, Trp53i11, Tsnaxip1,
Twf1, Twsg1, Txndc12, U2af2, Unc13b, Unc5c, Usp30, Usp44, Utp23, Wipi1, Wnt10a, Xpo1, Xrcc1, Zc3h12a, Zc3h12d, Zcchc24, Zfp14, Zfp335, Zfp46, Zfp629, Zgpat, Zmat1, ZNF275, ZNF7, Zp2

Gene set: intermediate stratum of r7BM
